Organism: Homo sapiens
Source: GenCC gene-disease validity submissions

Genes (1):
- BRCA1 (BRCA1 DNA repair associated): moderate (autosomal recessive, Ambry Genetics); definitive (autosomal recessive, ClinGen) PMID:23269703 PMID:25472942; limited (autosomal recessive, Labcorp Genetics (formerly Invitae)) PMID:23269703 PMID:25472942; strong (autosomal recessive, G2P) PMID:12624153 PMID:34680915

Disease: Fanconi anemia, complementation group S
Identifier: MONDO:0054748
